GO term: rRNA import into mitochondrion
Species: Drosophila melanogaster
Database: Gene Ontology annotations
Description: The process in which a rRNA, ribosomal ribonucleic acid, transported from the cytosol into the mitochondrial matrix.
Identifier: GO:0035928
Parent terms: is a RNA import into mitochondrion; is a rRNA transport
Aspect: biological process
Evidence codes: IBA biological aspect of ancestor; ISS sequence or structural similarity

Genes annotated directly (1):
- mRpL18 (mitochondrial ribosomal protein L18): involved in, ISS; IBA
